# phosphatidylinositol 3-kinase activity

Organism: Homo sapiens
Source: Harmonizome dataset GO Molecular Function Annotations 2015
Set type: molecular function

Catalysis of the reaction: ATP + a phosphatidylinositol = ADP + a phosphatidylinositol 3-phosphate. This reaction is the addition of a phosphate group to phosphatidylinositol or one of its phosphorylated derivatives at the 3' position of the inositol ring. (Gene Ontology, GO_0035004)

Genes (12):
ATM, PIK3C2A, PIK3C2B, PIK3C2G, PIK3C3, PIK3CA, PIK3CB, PIK3CD, PIK3CG, PIK3R2, PIK3R3, PIK3R6

Link: http://amigo.geneontology.org/amigo/term/GO:0035004
